# gga-miR-7437-3p

Organism: Gallus gallus
Source: miRDB v6.0
Method: targets predicted by MirTarget, scored from 50 to 100; a score above 80 is most likely real

Predicted targets, score 80 to 90 (86):
ALKBH5, ANTXR2, ARSJ, ASH2L, BEND5, CACNA1D, CCSER1, CD99L2, CDC27, CLOCK, CNBP, CNKSR2, CPEB3, CRHBP, CRTAP, CSF2RB, DUSP7, EIF4G3, ETV1, EXTL3, FBXW7, FOXK1, GLB1L2, GNAQ, GPR12,
GRHL3, GRIA4, HMG20A, HOOK3, HOXA11, IGSF3, INSYN2A, ITPRIP, KCND3, KIF1B, KLF7, LSM7, LUZP1, MAP2K5, MARCHF3, MBNL3, MGAT3, MIGA2, MPPED1, MT4, NADK2, NUCB2, NUP50, PABIR2, PARD3B,
PAX5, PBX1, PDS5A, PFN2, PLA2G4EL6, PLAGL2, PPP2R5C, PRRG4, PTMA, PTPRJ, RAB22A, RBFOX2, RD3, RNASEH2B, RPP40, RWDD2A, SAP30BP, SESN3, SFT2D2, SH3BP4, SLC10A2, SLC6A12, SLC6A6, SLITRK6, SMYD3,
SPATA13, SV2C, TAB2, TACC3, TNRC18, TSPAN2, TST, UHRF1BP1, VCF1, XKR6, ZNF800

Predicted targets, score 90 to 100 (28):
- TRIB2 (tribbles pseudokinase 2)
- IGDCC3 (immunoglobulin superfamily DCC subclass member 3)
- SLC4A8 (solute carrier family 4 member 8)
- ZNF106 (zinc finger protein 106)
- IPCEF1 (interaction protein for cytohesin exchange factors 1)
- UBN2 (ubinuclein 2)
- ASH1L (ASH1 like histone lysine methyltransferase)
- GART (phosphoribosylglycinamide formyltransferase, phosphoribosylglycinamide synthetase, phosphoribosylaminoimidazole synthetase)
- SLC35A1 (solute carrier family 35 member A1)
- HECW2 (HECT, C2 and WW domain containing E3 ubiquitin protein ligase 2)
- SFMBT1 (Scm like with four mbt domains 1)
- NLGN1 (neuroligin 1)
- RBM15 (RNA binding motif protein 15)
- SORCS3 (sortilin related VPS10 domain containing receptor 3)
- FGFR2 (fibroblast growth factor receptor 2)
- TLCD4 (TLC domain containing 4)
- FAAHL (fatty acid amide hydrolase-like)
- FADS1 (fatty acid desaturase 1)
- MFAP3 (microfibrillar associated protein 3)
- USP34 (ubiquitin specific peptidase 34)
- FAM13C (family with sequence similarity 13 member C)
- PDIA4 (protein disulfide isomerase family A member 4)
- C17orf67 (C17orf67 homolog)
- BDNF (brain derived neurotrophic factor)
- TENT5A (terminal nucleotidyltransferase 5A)
- NXPH1 (neurexophilin 1)
- TIAL1 (TIA1 cytotoxic granule associated RNA binding protein like 1)
- BRPF1 (bromodomain and PHD finger containing 1)

Transcript models since retired from RefSeq, score 80 or more (91):
NM_204907 XM_003640549 XM_003641852 XM_004935336 XM_004935885 XM_004935886 XM_004935887 XM_004937339 XM_004938334 XM_004938336 XM_004941941 XM_004947701 XM_015272565 XM_015275810 XM_015277834 XM_015278245 XM_015278246 XM_015278247 XM_015278248 XM_015278249 XM_015278253 XM_015278254 XM_015278255 XM_015279424 XM_015280494
XM_015280725 XM_015283379 XM_015283541 XM_015283710 XM_015283865 XM_015285179 XM_015285184 XM_015285185 XM_015285186 XM_015285194 XM_015286149 XM_015286151 XM_015286154 XM_015286905 XM_015287106 XM_015287107 XM_015287962 XM_015287979 XM_015288009 XM_015288024 XM_015288046 XM_015288060 XM_015288062 XM_015288065 XM_015288075
XM_015288085 XM_015288709 XM_015288711 XM_015288712 XM_015289489 XM_015290629 XM_015290912 XM_015290913 XM_015290914 XM_015291652 XM_015291653 XM_015291654 XM_015291656 XM_015291658 XM_015291659 XM_015291796 XM_015292761 XM_015292957 XM_015292959 XM_015292960 XM_015292961 XM_015293090 XM_015293097 XM_015293123 XM_015293124
XM_015293981 XM_015296458 XM_015296516 XM_015297586 XM_015298163 XM_015298875 XM_015298876 XM_015298877 XM_015298878 XM_015299217 XM_015299230 XM_015299235 XM_015300383 XM_015300384 XM_416661 XM_420030
